# Pcdhb17

Organism: Mus musculus
Source: miEAA, miRTarBase mature

microRNAs (10):
mmu-miR-1192 mmu-miR-208a-3p mmu-miR-208b-3p mmu-miR-340-5p mmu-miR-344d-3p mmu-miR-344e-3p mmu-miR-410-3p mmu-miR-425-5p mmu-miR-495-3p mmu-miR-499-5p
